mitochondrial matrix
Candida tropicalis MYA-3404, Gene Ontology annotations

The gel-like material, with considerable fine structure, that lies in the matrix space, or lumen, of a mitochondrion. It contains the enzymes of the tricarboxylic acid cycle and, in some organisms, the enzymes concerned with fatty acid oxidation.

Identifier: GO:0005759
Synonyms: mitochondrial lumen
Parent terms: is a intracellular organelle lumen; part of mitochondrion
Child terms with annotated genes: gamma DNA polymerase complex (1); mitochondrial ribosome (2); mitochondrial nucleoid (9)
Aspect: cellular component
Evidence codes: IEA electronic annotation

Genes annotated directly: located in, IEA (6):
CTRG_00060, HMI1, MAM33, MAS1, MAS2, SOD2

Further genes annotated to more specific terms (12):
ACO1, COX4, CTRG_01738, CTRG_02847, CTRG_03053, CTRG_03254, CTRG_05398, GCF1, HFL1, LAT1, MGM101, RIM1
